Organism: Homo sapiens
Source: Harmonizome dataset DISEASES Text-mining Gene-Disease Association Evidence Scores
Set type: disease
Association: gene-disease associations from automated text-mining of biomedical literature
Measurement: association by text-mining

Genes (534):
PRSS1 SPINK1 CCK CELA1 CELA3B REG3A PNLIP TMPRSS15 PLA2G1B CTRC INS SST GCG CFTR PRSS3 REG1A CRP MPO CTSB LPL TNF IL6 PPY CCKAR KRAS
ASRGL1 ALPG ALPP ALPL NRAS IL1B CPB1 APOC2 HRAS ALB IL10 CPA6 SOD2 GPIHBP1 LTF ICAM1 KNG1 CLPS F2RL1 VMP1 LMF1 CPA1 TGFB1 TAC1 ELANE
REG1B GOT2 RNASE2CP TACR1 GOT1 CD4 GGT1 DPP4 GAST CAT KLKB1 CXCL8 GRP CELA3A CALCA STXBP3 RPAP2 RNASEH2A SERPINC1 APOA5 BHLHA15 ADH1B SERPINA1 GPX5 GPX1
GPX4 PCLAF CA2 TLR4 PTH CCL2 ADH4 CEL TP53 TRPV1 NUPR1 SELP PTF1A ALDH2 SMUG1 FN1 GATM GUSB HMGB1 CYP2E1 GIP CASP3 JUN GP2 STAT3
F2 GGT2P NFKBIA PLA2G2A CTRB1 HSPA4 GLP1R DNTT CTSS ITGAM MUC4 LEP VAMP8 TPMT CDKN2A PPARG MMP9 CTRB2 MIR217 F3 BAX EDNRA CLDN2 TTR CASR
PTGS2 AMY2A MUC1 ATP12A ATP4A IL18 TBC1D8 GHRL C5AR1 ERP27 PTAFR ACP3 S100P PNLIPRP1 MMP2 NFKBIB HPR RIPK1 TIMP1 CTH OCLN MLN TF HP FASLG
SELENOI BRCA2 STX4 HMOX1 XBP1 PLA2G6 CCN2 CARD17P ITGA2 SERPINF2 MDH2 CDH3 ADH1A TIGAR CXCL2 ACE APOB TACR2 MDH1 AQP12A SELE VIP KLK1 ESAM AHCYL2
CCL13 MIF NOS2 PYY POMC PLG B2M HAL DECR1 XDH MUC5B FOS CELA2B TRPA1 CCL3 YPEL1 UBR2 RELA SP3 TREM1 SAT1 PLB1 PDIA2 EDN1 DMRTA1
SMAD4 SH2D1A RABIF HSPD1 IL1RN CD79A IL36B HAND2 PLA2G10 NPS IAPP MMP1 DDI1 FOXP3 MSLN DNAH8 SGSM3 CHRM3 CTSE CCKBR BCHE EGR1 MIR21 ING1 TJP1
FGF21 UBR3 HPX NACAD CA3 NTS PDZD2 AHCYL1 VPS50 IGF1 ITGB2 PRB2 ENO1 APOA4 AMT GGTLC2 A1BG CD68 MBD3L2 LUM MOSPD3 RETN RNF13 APOE TIMP2
IHH CYP2B6 DUOX2 SH3GL1 SLC22A20P ITPA GAL SSBP2 HMX1 SHH SMAD3 MUC6 PKM ARTN PRKD1 MAPK14 TCN1 ALYREF GLB1 SDCBP2 ATP8B1 SPINK6 GSTT4 HLA-C GSTT1
ELOVL6 ERBB2 SKAP2 S100A6 SOX9 MAPK8 LCN2 SERPINA4 NOX1 CDH1 TGM4 GPBAR1 STAT1 IL2RA PSCA FGF1 APEH GSTM1 CHGA OR3A1 NGF FGF2 MGLL SAA1 PTPA
PDGFB NPDC1 WDFY1 LRG1 SELL KCNT2 TCHH KRT19 DUOX1 PAAF1 SBDS GDF15 JAK2 CNR1 UBR1 PPT1 SLC2A2 IGHM NDUFAB1 ZSCAN4 SERPING1 KRT8 MYLK2 MUC2 CP
GLI1 NSF ATG16L2 CXCL1 AKT1 MON1A BSG TLR2 FTL FTH1 RPAIN BECN1 NR5A2 PCOLCE2 ANGPT2 GZMK LBP LCT AQP1 HSPA1A IRF2 SMO MGARP HCAR1 CCR1
PCNA PIDD1 REL VEGFA NES SMAD7 KRT7 FICD LGALS1 CXCL5 CSN1S1 TGFBR2 IL33 CPA2 SMAD2 CTSL PER1 CDIPT HSPA5 NDUFA5 KCNA3 CTSD PER2 CBS SNTG1
LPA EPCAM NCR3 REG4 ADCYAP1 RIPK3 HLA-A MRPL13 VCAM1 MME SSTR2 CXCL10 APOA1 IL1R1 CTLA4 XPNPEP3 PALB2 IRAK4 LYZ LAMP2 JAM3 PLA2G12B PAOX CPN1 SLC39A5
KCNMA1 ABCF1 CLDN7 PPARA SYCN ADGRL4 IL22 FUT4 RYR1 NPTX2 PARP1 AGT SRC EIF2AK3 SMPD1 CXADR NOTCH1 GFRA3 ALOX5 COG2 GAD2 CCL4 GSTA1 TRH ATP5MC3
NONO CPNE3 HSPA8 ABCE1 SPP1 ARHGEF12 IL15 TPST2 TRPC3 MUC16 PTCH1 MT-ATP8 SFN AMY1A AMY1C OR4F29 AMY1B CPA5 ATP5MC1 P4HB IL2 ADAMTS13 B3GALT6 PENK HSP90AA1
IGHA1 CELA2A PIAS1 SCTR APOC3 CXCL14 SLCO3A1 HMGCL G6PD GSTA3 GSTA2 GAP43 CELSR3 RPS13 GSTA4 EGFR HHAT PDIA5 EIF4A3 AMBP KAT5 IFNA1 HLA-DRB1 CCR2 STX3
CRYZ ALLC HSPE1 TOB1 ACOT7 SNAP23 USF2 MAP1LC3A HSD17B6 PTH1R FGL2 ABR RRBP1 STRBP SOBP SLC7A8 BTG2 CAPN2 PATZ1 MMD2 PTGIR JAK1 ATP2A1 CHI3L1 MLKL
PPCS ATP5F1E HYOU1 NASP LMTK2 RBM8A GHSR RPS6KA2 CDC16 CD69 CCT2 NOS1 ERN1 CASP2 CD40LG DOCK5 TP53INP1 GSTP1 DOCK2 ACE2 PTHLH CLDN1 SNRPD2 NLRP3 HEBP1
SLC38A5 UGT1A7 WAPL GALR3 NAMPT PARD3 CPA3 PTK7 PRRX1

Set: pancreatitis
Inflammation of the pancreas.. INFLAMMATION of the PANCREAS. Pancreatitis is classified as acute unless there are computed tomographic or endoscopic retrograde cholangiopancreatographic findings of CHRONIC PANCREATITIS (International Symposium on Acute Pancreatitis, Atlanta, 1992). The two most common forms of acute pancreatitis are ALCOHOLIC PANCREATITIS and gallstone pancreatitis. (Experimental Factor Ontology, EFO_0000278)
